Organism: Homo sapiens
Source: miEAA, miRTarBase mature

microRNAs (1):
hsa-miR-335-5p

microRNA set: DBH
